Organism: Danio rerio
Source: Alliance of Genome Resources disease annotations
Further genes annotated only to more specific terms: 339
Evidence codes: IEA electronic annotation

Associated genes (14):
- chrm3a (cholinergic receptor, muscarinic 3a): implicated via orthology, IEA based on CHRM3 (Hsa)
- caspbl (caspase b, like): marker via orthology, IEA based on Casp12 (Rno)
- slc18a3b (solute carrier family 18 member 3b): marker via orthology, IEA based on Slc18a3 (Rno)
- rgs4 (regulator of G protein signaling 4): marker via orthology, IEA based on Rgs4 (Rno)
- caspa (caspase a): marker via orthology, IEA based on Casp12 (Rno)
- rgs3a (regulator of G protein signaling 3a): marker via orthology, IEA based on Rgs3 (Rno)
- rgs2 (regulator of G protein signaling 2): marker via orthology, IEA based on Rgs2 (Rno)
- aifm1 (apoptosis inducing factor mitochondria associated 1): implicated via orthology, IEA based on Aifm1 (Rno)
- bada (BCL2 associated agonist of cell death a): implicated via orthology, IEA based on Bad (Rno)
- badb (BCL2 associated agonist of cell death b): implicated via orthology, IEA based on Bad (Rno)
- chrm3b (cholinergic receptor, muscarinic 3b): implicated via orthology, IEA based on CHRM3 (Hsa)
- caspb (caspase b): marker via orthology, IEA based on Casp12 (Rno)
- slc18a3a (solute carrier family 18 member 3a): marker via orthology, IEA based on Slc18a3 (Rno)
- fgf2 (fibroblast growth factor 2): marker via orthology, IEA based on Fgf2 (Rno)

Disease: bladder disease
A urinary system disease that is located in the bladder.
Identifier: DOID:365
Synonyms: bladder diseases; urinary bladder disease; urinary bladder diseases
Parent terms: is a urinary system disease
Child terms with annotated genes: overactive bladder syndrome (17); bladder exstrophy (1); congenital megabladder (1); neurogenic bladder (2); urinary schistosomiasis (7); bladder neck obstruction (15); cystitis (62); female stress incontinence (1); Urinary Bladder Neoplasm (244); cystinuria (3); vesicoureteral reflux (29)
